Organism: Homo sapiens
Source: Harmonizome dataset HMDB Metabolites of Enzymes
Set type: metabolite
Association: protein-metabolite associations by manual literature curation
Measurement: association by literature curation

Genes (34):
- LIPC (lipase C, hepatic type)
- DGAT1 (diacylglycerol O-acyltransferase 1)
- CPT1A (carnitine palmitoyltransferase 1A)
- SLC27A1 (solute carrier family 27 member 1)
- APOA5 (apolipoprotein A5)
- LIPG (lipase G, endothelial type)
- MGLL (monoglyceride lipase)
- MTTP (microsomal triglyceride transfer protein)
- APOB (apolipoprotein B)
- APOE (apolipoprotein E)
- PNLIPRP2 (pancreatic lipase related protein 2 (gene/pseudogene))
- CEL (carboxyl ester lipase)
- PLB1 (phospholipase B1)
- CPT1B (carnitine palmitoyltransferase 1B)
- CETP (cholesteryl ester transfer protein)
- CPT2 (carnitine palmitoyltransferase 2)
- APOC3 (apolipoprotein C3)
- LIPF (lipase F, gastric type)
- APOA4 (apolipoprotein A4)
- PNPLA3 (patatin like domain 3, 1-acylglycerol-3-phosphate O-acyltransferase)
- P4HB (prolyl 4-hydroxylase subunit beta)
- PNLIPRP1 (pancreatic lipase related protein 1)
- DGAT2 (diacylglycerol O-acyltransferase 2)
- MOGAT3 (monoacylglycerol O-acyltransferase 3)
- PNLIP (pancreatic lipase)
- CD36 (CD36 molecule (CD36 blood group))
- CES1 (carboxylesterase 1)
- PNPLA4 (patatin like domain 4, phospholipase and triacylglycerol lipase)
- MOGAT1 (monoacylglycerol O-acyltransferase 1)
- LIPE (lipase E, hormone sensitive type)
- MOGAT2 (monoacylglycerol O-acyltransferase 2)
- APOA1 (apolipoprotein A1)
- LIPA (lipase A, lysosomal acid type)
- LPL (lipoprotein lipase)

Set: TG(20:2n6/20:2n6/22:6(4Z,7Z,10Z,13Z,16Z,19Z))
Link: http://www.hmdb.ca/metabolites/HMDB53496
